Organism: Homo sapiens
Source: Enrichr library GO Biological Process 2026
Set type: genes annotated to a Gene Ontology biological process
Resource: http://www.geneontology.org/

Genes (19):
PCM1, DOCK7, CLMN, TACC1, DCTN1, HOOK3, LMNB1, TMEM201, DYNC1H1, SYNE2, SUN2, SYNE1, TACC3, NHERF1, LMNA, SYNE3, LMNB2, TACC2, CEP120

Set: Nuclear Migration (GO:0007097)
